Organism: Homo sapiens
Source: Human Protein Atlas

Genes (218):
- ADAM28: (cell type enhanced, 336.9 nCPM)
- ADGRF1: (cell type enhanced, 226.2 nCPM)
- ADH1C: (cell type enhanced, 340.8 nCPM)
- ADORA2B: (cell type enhanced, 45.6 nCPM)
- ADRB2: (cell type enhanced, 70.9 nCPM)
- AGR2: (cell type enhanced, 5149.5 nCPM)
- AKR1C1: (cell type enhanced, 571.8 nCPM)
- AKR1C2: (cell type enhanced, 715.5 nCPM)
- ALCAM: (cell type enhanced, 1484.5 nCPM)
- ALDH1A1: (cell type enhanced, 654.4 nCPM)
- ALDH3A1: (cell type enhanced, 1071.8 nCPM)
- ALKAL1: (cell type enhanced, 5.8 nCPM)
- ALOX15: (cell type enhanced, 28.2 nCPM)
- ALOX15B: (cell type enhanced, 71.8 nCPM)
- ARRDC2: (cell type enhanced, 98.1 nCPM)
- ATP6V1B1: (cell type enhanced, 65.0 nCPM)
- ATP6V1C2: (cell type enhanced, 179.6 nCPM)
- ATP7B: (cell type enhanced, 148.5 nCPM)
- BCL2L15: (cell type enhanced, 47.6 nCPM)
- BEND5: (cell type enhanced, 20.4 nCPM)
- BPIFA1: (cell type enriched, 23186.2 nCPM)
- BPIFB1: (group enriched, 13860.0 nCPM)
- C16orf89: (cell type enhanced, 59.2 nCPM)
- C3: (cell type enhanced, 549.5 nCPM)
- CA12: (cell type enhanced, 405.8 nCPM)
- CAPN13: (cell type enriched, 782.5 nCPM)
- CBR3: (cell type enhanced, 150.5 nCPM)
- CCDC160: (cell type enhanced, 21.4 nCPM)
- CCK: (cell type enhanced, 27.2 nCPM)
- CD200R1: (cell type enhanced, 19.4 nCPM)
- CES1: (cell type enhanced, 14.6 nCPM)
- CHL1: (cell type enhanced, 282.5 nCPM)
- CHMP1B: (cell type enhanced, 2.9 nCPM)
- CHST6: (cell type enhanced, 29.1 nCPM)
- CLDN7: (cell type enhanced, 35.0 nCPM)
- CLEC2B: (cell type enhanced, 327.2 nCPM)
- CLN5: (cell type enhanced, 4.9 nCPM)
- CP: (cell type enhanced, 648.5 nCPM)
- CRACR2A (calcium release activated channel regulator 2A): (cell type enhanced, 129.1 nCPM)
- CRYM: (cell type enhanced, 27.2 nCPM)
- CSF3: (cell type enhanced, 23.3 nCPM)
- CSMD1: (cell type enhanced, 1040.8 nCPM)
- CTSD: (cell type enhanced, 14.6 nCPM)
- CXCL1: (cell type enhanced, 554.4 nCPM)
- CXCL17: (cell type enhanced, 1282.5 nCPM)
- CXCL6: (cell type enhanced, 76.7 nCPM)
- CYB5R3: (cell type enhanced, 91.3 nCPM)
- CYP26A1: (cell type enhanced, 11.7 nCPM)
- CYP2A13: (group enriched, 109.7 nCPM)
- CYP2F1: (group enriched, 670.9 nCPM)
- CYP4F12: (cell type enhanced, 38.8 nCPM)
- CYP4X1: (cell type enhanced, 81.6 nCPM)
- DDIT4L: (cell type enhanced, 76.7 nCPM)
- DHRS9: (cell type enhanced, 116.5 nCPM)
- DKK2: (cell type enhanced, 24.3 nCPM)
- DLX1: (group enriched, 5.8 nCPM)
- DLX2: (cell type enhanced, 2.9 nCPM)
- DMRT3: (cell type enhanced, 3.9 nCPM)
- DMRTA2: (cell type enhanced, 11.7 nCPM)
- DUOX2: (group enriched, 322.3 nCPM)
- DUOXA2: (cell type enhanced, 247.6 nCPM)
- EDAR: (cell type enhanced, 10.7 nCPM)
- EDN2: (cell type enhanced, 421.4 nCPM)
- EEIG1: (cell type enhanced, 202.9 nCPM)
- ELAC1: (cell type enhanced, 2.9 nCPM)
- ENPP4: (cell type enhanced, 126.2 nCPM)
- ENSG00000258311: (cell type enhanced, 1.9 nCPM)
- ENSG00000273088: (cell type enhanced, 11.7 nCPM)
- ENSG00000283321: (cell type enhanced, 19.4 nCPM)
- ENSG00000284969: (cell type enhanced, 3.9 nCPM)
- ENSG00000289724: (cell type enhanced, 1.9 nCPM)
- EPAS1 (endothelial PAS domain protein 1): (cell type enhanced, 583.5 nCPM)
- ERN2: (cell type enhanced, 107.8 nCPM)
- EYA2: (cell type enhanced, 419.4 nCPM)
- F3: (cell type enhanced, 927.2 nCPM)
- FAM124A: (cell type enhanced, 46.6 nCPM)
- FUT2: (cell type enhanced, 307.8 nCPM)
- GAL3ST2 (galactose-3-O-sulfotransferase 2): (cell type enhanced, 3.9 nCPM)
- GALNT5: (cell type enhanced, 76.7 nCPM)
- GCNT3: (cell type enhanced, 133.0 nCPM)
- GK5: (cell type enhanced, 267.0 nCPM)
- GOLM1: (cell type enhanced, 342.7 nCPM)
- GPRC5A: (cell type enhanced, 732.0 nCPM)
- GPRC5C: (cell type enhanced, 227.2 nCPM)
- GPX2: (cell type enhanced, 2187.4 nCPM)
- GSTA1: (cell type enhanced, 1159.2 nCPM)
- GSTA5: (cell type enhanced, 2.9 nCPM)
- GSTT2: (cell type enhanced, 2.9 nCPM)
- HEY1: (cell type enhanced, 50.5 nCPM)
- HLA-DRB5: (cell type enhanced, 129.1 nCPM)
- HS3ST1: (cell type enhanced, 378.6 nCPM)
- HSD11B2 (hydroxysteroid 11-beta dehydrogenase 2): (cell type enhanced, 347.6 nCPM)
- HSPE1-MOB4: (cell type enhanced, 22.3 nCPM)
- IL19: (cell type enhanced, 12.6 nCPM)
- ILDR1 (immunoglobulin like domain containing receptor 1): (cell type enhanced, 38.8 nCPM)
- ITGA2: (cell type enhanced, 532.0 nCPM)
- KCNE3: (cell type enhanced, 45.6 nCPM)
- KCNJ12 (potassium inwardly rectifying channel subfamily J member 12): (cell type enhanced, 29.1 nCPM)
- KCNJ16: (cell type enhanced, 171.8 nCPM)
- KCNJ18: (cell type enhanced, 1.9 nCPM)
- KCNK5: (cell type enhanced, 69.9 nCPM)
- KLHDC7A (kelch domain containing 7A): (cell type enhanced, 7.8 nCPM)
- KLHDC7B: (cell type enhanced, 7.8 nCPM)
- KRT19: (cell type enhanced, 4806.7 nCPM)
- KRT81: (cell type enhanced, 38.8 nCPM)
- KRT86: (cell type enhanced, 45.6 nCPM)
- LCN2: (cell type enhanced, 8399.9 nCPM)
- LHFPL7: (cell type enhanced, 15.5 nCPM)
- LMO7: (cell type enhanced, 674.8 nCPM)
- LOX: (cell type enhanced, 32.0 nCPM)
- LRRC17: (cell type enhanced, 201.0 nCPM)
- LTK: (cell type enhanced, 18.4 nCPM)
- LXN: (cell type enhanced, 135.9 nCPM)
- LYPD6B: (cell type enhanced, 189.3 nCPM)
- MBOAT2 (membrane bound glycerophospholipid O-acyltransferase 2): (cell type enhanced, 412.6 nCPM)
- MED24: (cell type enhanced, 217.5 nCPM)
- MMP10 (matrix metallopeptidase 10): (cell type enhanced, 142.7 nCPM)
- MPV17L: (cell type enhanced, 1.9 nCPM)
- MSLN: (cell type enhanced, 998.0 nCPM)
- MST1R: (cell type enhanced, 24.3 nCPM)
- MTAP: (cell type enhanced, 12.6 nCPM)
- MUC1: (cell type enhanced, 94.2 nCPM)
- MUC16: (cell type enhanced, 953.4 nCPM)
- MUC4: (cell type enhanced, 5.8 nCPM)
- MUC5AC: (group enriched, 78.6 nCPM)
- MUC5B: (group enriched, 784.5 nCPM)
- MYMX: (cell type enhanced, 1.9 nCPM)
- NBEA: (cell type enhanced, 929.1 nCPM)
- NEURL3 (neuralized E3 ubiquitin protein ligase 3): (cell type enhanced, 35.0 nCPM)
- NQO1: (cell type enhanced, 466.0 nCPM)
- NTN1: (cell type enhanced, 301.9 nCPM)
- NUCB2: (cell type enhanced, 908.7 nCPM)
- NUP50: (cell type enhanced, 182.5 nCPM)
- OR1B1: (cell type enhanced, 1.9 nCPM)
- OTX1: (cell type enhanced, 38.8 nCPM)
- PIGR: (cell type enhanced, 1998.0 nCPM)
- PIK3R3: (cell type enhanced, 71.8 nCPM)
- PIP5KL1: (cell type enhanced, 35.9 nCPM)
- PITPNM3: (cell type enhanced, 51.5 nCPM)
- PLEKHG7: (cell type enhanced, 64.1 nCPM)
- PLEKHS1: (cell type enhanced, 99.0 nCPM)
- PPARGC1A: (cell type enhanced, 509.7 nCPM)
- PPDPFL: (group enriched, 93.2 nCPM)
- PPP1R37: (cell type enhanced, 1.9 nCPM)
- PROM2: (cell type enhanced, 72.8 nCPM)
- PRR15: (cell type enhanced, 55.3 nCPM)
- PRSS22: (cell type enhanced, 27.2 nCPM)
- PRSS23: (cell type enhanced, 1401.0 nCPM)
- PTGFR (prostaglandin F receptor): (cell type enhanced, 54.4 nCPM)
- RAB15: (cell type enhanced, 57.3 nCPM)
- RAI14: (cell type enhanced, 415.5 nCPM)
- RARB: (cell type enhanced, 338.8 nCPM)
- RARRES1: (cell type enhanced, 3279.6 nCPM)
- RASEF: (cell type enhanced, 285.4 nCPM)
- RDH10: (cell type enhanced, 565.0 nCPM)
- RIMS1: (cell type enhanced, 559.2 nCPM)
- RRAGD: (cell type enhanced, 140.8 nCPM)
- S100P: (cell type enhanced, 2056.3 nCPM)
- SALL4: (cell type enhanced, 7.8 nCPM)
- SCGB3A1: (group enriched, 7815.5 nCPM)
- SCNN1A: (cell type enhanced, 371.8 nCPM)
- SCNN1B: (cell type enhanced, 223.3 nCPM)
- SCNN1G: (cell type enhanced, 78.6 nCPM)
- SCPEP1: (cell type enhanced, 251.5 nCPM)
- SEMA3A: (cell type enhanced, 341.7 nCPM)
- SERPINB11: (cell type enhanced, 656.3 nCPM)
- SERPINB2 (serpin family B member 2): (cell type enhanced, 37.9 nCPM)
- SERPINB3: (group enriched, 2009.7 nCPM)
- SHISA2: (cell type enhanced, 31.1 nCPM)
- SIX1: (cell type enhanced, 92.2 nCPM)
- SIX2: (cell type enhanced, 9.7 nCPM)
- SIX4: (cell type enhanced, 65.0 nCPM)
- SLC15A2: (cell type enhanced, 100.0 nCPM)
- SLC26A9: (cell type enhanced, 15.5 nCPM)
- SLC27A2: (cell type enhanced, 134.0 nCPM)
- SLC44A4 (solute carrier family 44 member 4): (cell type enhanced, 15.5 nCPM)
- SLC4A11: (cell type enhanced, 40.8 nCPM)
- SLC5A5: (group enriched, 551.5 nCPM)
- SLC6A14 (solute carrier family 6 member 14): (cell type enhanced, 91.3 nCPM)
- SLC6A20: (cell type enhanced, 52.4 nCPM)
- SLC6A6: (cell type enhanced, 337.9 nCPM)
- SLITRK6 (SLIT and NTRK like family member 6): (cell type enhanced, 62.1 nCPM)
- SLPI: (cell type enhanced, 12808.6 nCPM)
- SMCO2: (cell type enhanced, 6.8 nCPM)
- SORD: (cell type enhanced, 892.2 nCPM)
- SOX21: (cell type enhanced, 20.4 nCPM)
- SPDEF (SAM pointed domain containing ETS transcription factor): (cell type enhanced, 63.1 nCPM)
- SRARP: (group enriched, 73.8 nCPM)
- ST6GALNAC1: (cell type enhanced, 133.0 nCPM)
- STEAP3: (cell type enhanced, 61.2 nCPM)
- STEAP4 (STEAP4 metalloreductase): (cell type enhanced, 310.7 nCPM)
- STIM2: (cell type enhanced, 355.3 nCPM)
- STK39 (serine/threonine kinase 39): (cell type enhanced, 860.2 nCPM)
- SULT1E1: (cell type enhanced, 139.8 nCPM)
- SUSD3: (cell type enhanced, 52.4 nCPM)
- SVOPL: (cell type enhanced, 36.9 nCPM)
- SYT7: (cell type enhanced, 112.6 nCPM)
- SYT8: (cell type enhanced, 28.2 nCPM)
- TESC: (cell type enhanced, 232.0 nCPM)
- TFCP2L1: (cell type enhanced, 1196.1 nCPM)
- TMC5: (cell type enhanced, 458.2 nCPM)
- TMEM213: (cell type enhanced, 237.9 nCPM)
- TMEM45A: (cell type enhanced, 174.8 nCPM)
- TMEM61: (cell type enhanced, 50.5 nCPM)
- TMPRSS13: (cell type enhanced, 19.4 nCPM)
- TMPRSS4: (cell type enhanced, 363.1 nCPM)
- TP53I3: (cell type enhanced, 259.2 nCPM)
- TSPAN1: (cell type enhanced, 1777.7 nCPM)
- TSPAN13 (tetraspanin 13): (cell type enhanced, 413.6 nCPM)
- UGT2A1 (UDP glucuronosyltransferase family 2 member A1 complex locus): (cell type enhanced, 19.4 nCPM)
- VEGFC (vascular endothelial growth factor C): (cell type enhanced, 53.4 nCPM)
- VMO1: (cell type enriched, 6465.0 nCPM)
- VSIG10L2 (V-set and immunoglobulin domain containing 10 like 2): (cell type enhanced, 15.5 nCPM)
- VSTM2L: (cell type enhanced, 53.4 nCPM)
- WFDC2: (cell type enhanced, 39115.1 nCPM)
- WFDC6: (cell type enhanced, 1.9 nCPM)
- WNT7B: (cell type enhanced, 48.5 nCPM)
- ZNF468: (cell type enhanced, 1.9 nCPM)

Gene class: Elevated expression in Conjunctival goblet cells (cell type)
